Human betaherpesvirus 5 ribonucleotide reductase subunit 1 (gene: UL45)
Homo sapiens, Enrichr library Virus-Host PPI P-HIPSTer 2020

Set type: human proteins that interact, or are predicted to interact, with a virus or viral protein
Resource: http://phipster.org/

Genes (10):
YWHAQ YWHAE YWHAZ SFN YWHAG YWHAB RRM1 CDK2 YWHAH ATM
